Organism: Homo sapiens
Source: ChEA3 tissue library, circulatory
Content: genes co-expressed with the factor in samples of this tissue

Co-expressed genes (300):
HOXC11, SOD2P1, STXBP5L, GABRQ, ST6GALNAC5, HOXD13, GABRA5, CTD-2278B20.1, MANBA, AF224669.3, SOX1, SLC22A3, TRHDE, COL11A1, LRP1B, POU3F2, RP11-296O14.2, RP11-478L17.1, PTPRN, RP11-49I11.3, ARSI, LAMC2, DLEC1P1, IFNE, SERPINB7,
TENM4, SNAI3, VGF, HOXD10, RP11-10G15.4, PTGES3P5, RP11-1J11.1, KCNK13, PITX2, KRT19P2, SCN2A, MTCL3, CHCHD3P2, PABPC4L, ITM2BP1, VAT1L, NALCN, KRT8P46, COQ10BP2, SARDH, ACTG1P18, RP11-170N16.2, RP11-121C1.1, BCHE, CTD-2110K23.1,
CHCHD4P5, SNX25, PHB1P13, WBP1LP10, AC124312.1, OR4F14P, AL355480.2, H3P26, SCN9A, ADAMTSL1, CADPS, NOVA2, RP11-49I11.2, ELOBP3, RP11-17P16.2, KCNG1, P2RX1, HOXC12, RNF128, ONECUT2, RBMX2P1, ITGA4, AC004945.1, RPL7L1P9, DSG2,
FCF1P10, XYLT2, XRCC4, RP11-299A16.1, RP11-541M12.3, PCNAP1, HSPD1P14, HS3ST3A1, SNRPCP4, ANTXR2, RP11-344L13.1, PRDX3P4, XYLT1, RP11-81B10.2, RP11-435I3.1, GAMTP2, MOCOS, CTD-2269E23.4, RP11-491H9.3, PTK7, KRTAP19-8, NEO1, RGS21, EGFEM1P, ZNF877P,
LRRC37A15P, IL21, SLC24A3, AC010740.1, DEFB106B, CTC-830E23.1, FIBCD1, GALNT18, BRINP3, LSM1P1, TTC39CP1, AC007312.3, ABTB3, RP11-402L5.2, RP11-956A19.1, RPL5P16, RPL12P20, BEND3P3, SHC3, AL031601.5, SMG1P6, SLC12A8, NTN3, RP11-235P11.1, RPL7AP61,
ADAM19, SLC22A13, ADAMTS16, VPS50, RPL23AP33, OR4A19P, RP11-231C14.5, NOTCH2, RP11-208G20.3, LRP11, RP11-56L13.4, WDR86, AC171558.3, RP5-865E18.2, RPL5P2, COL12A1, ZNF69, RP11-815D16.1, STRA6, RPS29P26, CHSY3, SLC9A7, RP11-613M10.8, CDK15, CLTCL1,
IFNA1, KLHDC7B, ANO4, PHKA1, RP11-27G13.4, RP11-401F2.2, GALNT12, KCNMA1, DSE, BLID, OSTN, HTR7, NKX2-3, RBPMS2P1, RP3-403A15.5, RP11-720N19.1, KIF26B, YTHDF1P1, USP17L15, RP11-510P12.1, ADAMTS20, POU3F3, RP11-10L12.1, NPTXR, RP11-588D3.1,
CTB-20D2.1, TAS2R50, DSC3, UBA6, RTL1, ABCC4, TGFBR1, KCTD16, RP11-545M17.2, ASIC5, RP11-180P8.5, STPG4, RP11-176H8.1, ZNF805, PRICKLE2, ANKRD30BL, EDEM3, AC008173.1, UVSSA, SLFNL1, SMYD3, RP11-486G15.1, KNDC1, YBX1P8, RP11-750I4.2,
SLC7A5P2, SLC25A39P1, LRFN5, ELP1, RP11-5N19.3, PKP1, MESTP3, UBE2CP1, ENTPD4, MAGEL2, CDHR5, EMC1, GLS, CAMK2A, NTS, GTF3AP1, FAT1, TEX11, LMBRD2, HPS3, P4HA3, NBEA, MLEC, SLC35D1, RP11-100E13.3,
SP8, RP11-665C14.1, FLRT3, SYDE2, RP11-465I4.3, DGKI, CTD-2375G15.1, RP11-10E6.1, RP11-180P8.4, AC096949.1, CD82, GPC6, RTN1, RP11-98E6.1, KY, CSPG4, PRNP, RP11-184I16.3, FSBP, AC016909.2, MME, ENPP7P5, NXPE2P1, FRMD6, ENSAP3,
RP11-366M4.8, THUMPD3P1, RP11-357J22.1, RP11-1053O12.1, HMGB4, KCTD10P1, RFX8, TPST1, SMR3A, RP11-359B20.5, COL7A1, P4HA1, AC067940.1, SSTR1, TBC1D19, NBAS, RP11-809N8.6, CLCN5, SLC30A5, RP11-792A8.3, IP6K3, MYRF, RPL23AP36, ANKRD61, CTHRC1,
NBPF10, RP11-486B10.4, MSMO1, GOLGA3, ANOS1, ATG7, TENT5A, RP11-797J4.1, PANX1, NDST3, IARS1, RP5-979D14.1, ENPP7P1, NCAM2, ENPP7P10, KLHL36, GNRHR, RP11-474L23.3, RP11-72K17.2, AC005077.8, PHB1P2, RP11-346C16.2, CYP51A1, RPS12P10, MEST

Transcription factor: HOXA13 (homeobox A13)
